Organism: Xenopus laevis
Source: Gene Ontology annotations
Aspect: molecular function
Evidence codes: IEA electronic annotation

Genes annotated directly: enables, IEA (13):
dhrs11.L, dhrs11.S, hsd17b10.L, hsd17b11.L, hsd17b12.L, hsd17b12.S, hsd17b13.L, hsd17b3.L, hsd17b8.S, hsdl1.L, rdh8.S, XB1000829.S, XB5863530.S

GO term: estradiol 17-beta-dehydrogenase [NAD(P)+] activity
Catalysis of the reaction: estradiol-17-beta + NAD(P)+ = estrone + NAD(P)H + H+. The activity can use NAD+ or NADP+ as the acceptor.
Identifier: GO:0004303
Parent terms: is a steroid dehydrogenase activity, acting on the CH-OH group of donors, NAD or NADP as acceptor
